# morphogenesis of an epithelial sheet (GO:0002011)

Organism: Mus musculus
Source: miEAA, GO Annotations indirect mature

microRNAs (38):
- mmu-miR-466b-3p
- mmu-miR-124-3p
- mmu-miR-3070-2-3p
- mmu-miR-329-3p
- mmu-miR-34b-5p
- mmu-miR-340-5p
- mmu-miR-19b-3p
- mmu-miR-21a-5p
- mmu-miR-590-5p
- mmu-miR-465c-5p
- mmu-miR-466f-3p
- mmu-miR-129-5p
- mmu-miR-466c-3p
- mmu-miR-686
- mmu-miR-324-3p
- mmu-miR-223-3p
- mmu-miR-181a-5p
- mmu-miR-150-5p
- mmu-miR-425-5p
- mmu-miR-376c-3p
- mmu-miR-1a-3p
- mmu-miR-16-5p
- mmu-miR-465a-5p
- mmu-miR-34c-5p
- mmu-miR-466p-3p
- mmu-miR-199b-3p
- mmu-miR-18a-5p
- mmu-miR-3070-3p
- mmu-miR-133a-3p
- mmu-miR-1955-3p
- mmu-miR-30e-5p
- mmu-miR-362-3p
- mmu-miR-125b-1-3p
- mmu-miR-465b-5p
- mmu-let-7b-5p
- mmu-miR-3971
- mmu-miR-466i-3p
- mmu-miR-18b-5p
